Organism: Caenorhabditis elegans
Source: WormEnrichr library Anatomic Associations WormBase 2018
Set type: genes associated with an anatomical structure

Genes (13):
- aqp-5 (AQuaPorin or aquaglyceroporin related)
- aqp-6 (Aquaporin)
- eat-4 (Major facilitator superfamily (MFS) profile domain-containing protein;putative vesicular glutamate transporter eat-4)
- egl-4 (cGMP-dependent protein kinase;cGMP-dependent protein kinase egl-4)
- egl-43 (Zinc finger protein egl-43)
- inx-12 (Innexin-12)
- lgc-55 (Ligand-Gated ion Channel)
- mapk-15 (Mitogen-activated protein kinase 15)
- pnc-1 (nicotinamidase)
- ref-2 (Zinc finger transcription factor ref-2)
- srab-12 (Serpentine Receptor, class AB (class A-like))
- trpa-1 (Ion transport domain-containing protein;Transient receptor potential cation channel subfamily A member 1 homolog)
- unc-7 (Innexin;Innexin unc-7)

Set: IL1DL(WBbt:0004738)
